Relations of Homo sapiens PCYT1A in MSigDB transcription factor motif sets, through Pathway Commons

PCYT1A has its expression controlled by ELK1; MAFG; RFX1.